Organism: Homo sapiens
Source: Enrichr library Rummagene signatures
Set type: gene sets mined from supplementary tables of open-access papers
Resource: https://rummagene.com/

Labelled up (148):
RARRES1, GLT8D2, CD27, DNAJA4, FBN2, REEP2, RIBC2, CD28, ITM2C, TIMP1, ATP8B4, LCN2, B3GNT3, TSPAN1, OSBPL3, AK4, HABP2, PDIA4, MAT1A, CCL22, PLA2G7, TPX2, CTSE, TMEM231, SCRG1,
DST, TSNAXIP1, PIM2, CXCL5, MAP1A, PTGES, SPINK5, CCNB2, CCDC169-SOHLH2, ASPN, MELK, PBK, AGMAT, KLHL4, ASTN1, COL17A1, RGS17, BCHE, TF, IGF1, SIX1, DPEP1, RCAN2, MUC16, SOHLH2,
PLN, HELLS, BMAL2, NMU, KLK13, EDN2, CENPM, CALB2, PTPRT, CLMN, NYX, LTF, RAMP1, RPRM, ESPN, KDM5D, SPA17, COL14A1, BFSP2, NUCB2, ABCC3, CD180, DNAI1, STEAP1, DPYSL4,
PAX9, STAR, EPHA3, TRIM17, MMP10, F2RL2, MYCN, NELL2, ATP1A2, LTBP1, TESMIN, MZB1, LYPD1, KRT17, SERPINB3, NALF2, STEAP1B, SERPINA3, SULF1, PPIL6, KCNN3, PLIN1, AMPD1, ADAMTS6, CLDN14,
CNGA3, TTYH1, SOX2, PDE11A, PLK4, ITGA7, SLC1A4, IQCH, FAM169A, STYK1, CHST8, RPL39L, SERPINB4, MS4A2, TNC, MEOX1, SLC4A3, QPCT, PTGER1, ALDH1A3, AK4P3, GAD1, SYT12, EFNB3, COL18A1,
SAA4, FZD3, TOX3, SKA1, ITIH1, RAD54B, PCSK2, NELL1, PAIP2B, PSCA, CXCL6, FGF7, CASQ1, MAD2L1, GAP43, SCARA3, IVL, AIM2, CDH2, BNC1, CALML4, PLVAP, CEP55

Gene list: PMC7659024-Supplemental Table 2.xlsx-Sheet1-GSE47460 Up
Study: PMC7659024, GSE47460
